Disease: Ullrich congenital muscular dystrophy
Species: Homo sapiens
Database: DisGeNET, all sources
UMLS: C4551860
Class: Disease or Syndrome

Score below 0.1, mostly text-mined (7):
- COL6A1 (collagen type VI alpha 1 chain)
- COL6A2 (collagen type VI alpha 2 chain)
- COL6A3 (collagen type VI alpha 3 chain)
- DMD (dystrophin)
- LAMA2 (laminin subunit alpha 2)
- VWF (von Willebrand factor)
- SEMA6A (semaphorin 6A)
